# ATP-dependent histone chaperone activity

Organism: Canis lupus familiaris
Source: Gene Ontology annotations
Aspect: molecular function
Evidence codes: IEA electronic annotation

Binding to and carrying a histone or a histone complex to unload or deposit it as a nucleosome, driven by ATP hydrolysis.

Genes annotated directly (2):
- MYD88 (MYD88 innate immune signal transduction adaptor): enables, IEA
- SMARCAD1 (SWI/SNF-related, matrix-associated actin-dependent regulator of chromatin, subfamily a, containing DEAD/H box 1): enables, IEA

Further genes annotated to more specific terms (1):
- DAXX (death domain associated protein)

Identifier: GO:0140674
Parent terms: is a catalytic activity, acting on a protein; is a ATP-dependent chromatin remodeler activity; is a histone chaperone activity
Child terms with annotated genes: ATP-dependent H3-H4 histone complex chaperone activity (1)
